Disease: common cold
Species: Xenopus tropicalis
Database: Alliance of Genome Resources disease annotations
Description: An upper respiratory tract disease which involves inflammation of the mucous membranes of the nose, throat, eyes, and eustachian tubes with watery then purulent discharge. This is an acute contagious disease caused by rhinoviruses, human parainfluenza viruses, human respiratory syncytial virus, influenza viruses, adenoviruses, enteroviruses, or metapneumovirus.
Identifier: DOID:10459
Synonyms: acute coryza; acute nasopharyngitis; acute rhinitis; Acute viral rhinopharyngitis; Catarrh; Catarrhs
Parent terms: is a Enterovirus Infections; is a Respiratory Tract Infections; is a upper respiratory tract disease
Evidence codes: IEA electronic annotation

Associated genes (13):
- il10 (interleukin 10): implicated via orthology, IEA based on IL10 (Hsa)
- cxcl8b.2 (C-X-C motif chemokine ligand 8b gene 2): marker via orthology, IEA based on CXCL8 (Hsa)
- il1b (interleukin 1 beta): marker via orthology, IEA based on IL1B (Hsa)
- cxcl9 (C-X-C motif chemokine ligand 9): marker via orthology, IEA based on CXCL10 (Hsa)
- cxcl8a (C-X-C motif chemokine ligand 8a gene 1): marker via orthology, IEA based on CXCL8 (Hsa)
- alox5ap (arachidonate 5-lipoxygenase activating protein): marker via orthology, IEA based on ALOX5AP (Hsa)
- cxcl8a.2 (C-X-C motif chemokine ligand 8a gene 2): marker via orthology, IEA based on CXCL8 (Hsa)
- prdx5 (peroxiredoxin 5): marker via orthology, IEA based on PRDX5 (Hsa)
- cxcl2 (C-X-C motif chemokine ligand 2): marker via orthology, IEA based on CXCL8 (Hsa)
- alox5 (arachidonate 5-lipoxygenase): marker via orthology, IEA based on ALOX5 (Hsa)
- LOC116408033 (interferon omega-1-like): implicated via orthology, IEA based on IFNA2 (Hsa)
- LOC105946938 (interleukin-1 beta-like): marker via orthology, IEA based on IL1B (Hsa)
- cxcl10 (C-X-C motif chemokine ligand 10): marker via orthology, IEA based on CXCL10 (Hsa)
